Set: PIWIL1
Species: Homo sapiens
Database: Harmonizome dataset Pathway Commons Protein-Protein Interactions
Description: piwi-like RNA-mediated gene silencing 1. This gene encodes a member of the PIWI subfamily of Argonaute proteins, evolutionarily conserved proteins containing both PAZ and Piwi motifs that play important roles in stem cell self-renewal, RNA silencing, and translational regulation in diverse organisms. The encoded protein may play a role as an intrinsic regulator of the self-renewal capacity of germline and hematopoietic stem cells. Alternatively spliced transcript variants encoding different isoforms have been found for this gene. [provided by RefSeq, Jul 2010] (NCBI Entrez Gene Database, 9271)
Link: http://www.ncbi.nlm.nih.gov/gene/9271
Set type: interacting protein
Association: protein-protein associations from low-throughput or high-throughput protein-protein interaction data
Measurement: association by data aggregation

Genes (23):
TDRKH, NUDCD3, DMXL2, TP63, NELFCD, PTGES3, PIWIL2, DICER1, NF1, SND1, FKBP5, KIF6, NUDC, HSF2, ERC1, MTHFD1L, TP73, UBC, SMCHD1, HSP90AA1, AGO2, CACYBP, TP53
